nucleus localization (GO:0051647)
Danio rerio, FishEnrichr library GO Biological Process GeneRIF Predicted zscore

Set type: genes predicted for the term from their co-expression with genes already linked to it

Genes (58):
- ackr3b (atypical chemokine receptor 3b)
- ajuba (ajuba LIM protein)
- akt2 (AKT serine/threonine kinase 2)
- alcamb (activated leukocyte cell adhesion molecule b)
- amotl2a (angiomotin like 2a)
- arf1 (ARF GTPase 1)
- cad (carbamoyl-phosphate synthetase 2, aspartate transcarbamylase, and dihydroorotase)
- cav1 (caveolin 1)
- cdh2 (cadherin 2, type 1, N-cadherin (neuronal))
- cdk1 (cyclin dependent kinase 1)
- cdkn1ca (cyclin dependent kinase inhibitor 1Ca)
- cemip2 (cell migration inducing hyaluronidase 2)
- col18a1a (collagen type XVIII alpha 1 chain a)
- crabp2a (cellular retinoic acid binding protein 2, a)
- dld (deltaD)
- dlx3b (distal-less homeobox 3b)
- dtnba (dystrobrevin, beta a)
- dusp6 (dual specificity phosphatase 6)
- eif3ha (eukaryotic translation initiation factor 3, subunit H, a)
- ephb4b (eph receptor B4b)
- ewsr1a (EWS RNA binding protein 1a)
- fgf3 (fibroblast growth factor 3)
- fzd7a (frizzled class receptor 7a)
- gar1 (GAR1 ribonucleoprotein)
- gata6 (GATA binding protein 6)
- gpc4 (glypican 4)
- hoxd4a (homeobox D4a)
- inppl1a (inositol polyphosphate phosphatase like 1a)
- ism1 (isthmin 1)
- jam3b (junctional adhesion molecule 3b)
- krt8 (keratin 8)
- lamb1a (laminin subunit beta 1a)
- metap2b (methionyl aminopeptidase 2b)
- naca (nascent polypeptide associated complex subunit alpha)
- net1 (neuroepithelial cell transforming 1)
- neurog1 (neurogenin 1)
- pard6gb (par-6 family cell polarity regulator gamma b)
- pes1 (pescadillo ribosomal biogenesis factor 1)
- plod1a (procollagen-lysine, 2-oxoglutarate 5-dioxygenase 1a)
- rab11a (RAB11a, member RAS oncogene family)
- rock2a (rho-associated, coiled-coil containing protein kinase 2a)
- rpl36 (ribosomal protein L36)
- rpl5a (ribosomal protein L5a)
- rps19 (ribosomal protein S19)
- sec31a (SEC31 homolog A, COPII coat complex component)
- selenoh (selenoprotein H)
- serpinh1b (serpin peptidase inhibitor, clade H (heat shock protein 47), member 1b)
- smad1 (SMAD family member 1)
- smo (smoothened, frizzled class receptor)
- sulf1 (sulfatase 1)
- tfap2a (transcription factor AP-2 alpha)
- tp63 (tumor protein p63)
- utp25 (UTP25 small subunit processor component)
- vangl2 (VANGL planar cell polarity protein 2)
- wls (Wnt ligand secretion mediator)
- wnt5b (wingless-type MMTV integration site family, member 5b)
- yap1 (Yes1 associated transcriptional regulator)
- ybx1 (Y box binding protein 1)
